Organism: Canis lupus familiaris
Source: Gene Ontology annotations
Aspect: molecular function
Evidence codes: IBA biological aspect of ancestor; IEA electronic annotation

Genes annotated directly (2):
- ABCG1 (ATP binding cassette subfamily G member 1): enables, IEA
- ABCG4 (ATP binding cassette subfamily G member 4): enables, IBA; IEA

GO term: ABC-type sterol transporter activity
Enables the transfer of a solute or solutes from one side of a membrane to the other according to the reaction: ATP + H2O + sterol(in) = ADP + phosphate + sterol(out).
Identifier: GO:0034041
Parent terms: is a ATPase-coupled lipid transmembrane transporter activity; is a ABC-type transporter activity
